# cataract 30(DOID:0110248)

Organism: Caenorhabditis elegans
Source: WormEnrichr library Human Diseases from WormBase 2018
Set type: genes linked to a human disease

Genes (10):
ifc-1, ifa-4, ifa-1, mua-6, ifb-1, ifb-2, ifa-3, ifd-1, ifc-2, ifd-2
